Organism: Homo sapiens
Source: DSigDB
Evidence: PubChem bioassay activity

Targets (3):
- HTR2A (5-hydroxytryptamine receptor 2A)
- HTR2B (5-hydroxytryptamine receptor 2B)
- HTR2C (5-hydroxytryptamine receptor 2C)

Compound: Volinanserin
